# FILAMINAST

Organism: Homo sapiens
Source: Probes & Drugs

Targets (8):
- PDE10A (phosphodiesterase 10A): biochemical pActivity 4.57
- PDE11A (phosphodiesterase 11A): biochemical pActivity 4.24
- PDE2A (phosphodiesterase 2A): biochemical pActivity 4.05
- PDE3B (phosphodiesterase 3B): biochemical pActivity 5.03
- PDE4B (phosphodiesterase 4B): biochemical pActivity 6.02
- PDE4D (phosphodiesterase 4D): biochemical pActivity 6.0
- PDE5A (phosphodiesterase 5A): biochemical pActivity 4.28
- PDE7B (phosphodiesterase 7B): biochemical pActivity 6.0
